Organism: Homo sapiens
Source: Harmonizome dataset GeneRIF Biological Term Annotations
Set type: biological term
Association: gene-biological term associations from literature-supported statements describing functions of genes
Measurement: association by literature curation

Genes (19):
- CENPF (centromere protein F)
- CLIP1 (CAP-Gly domain containing linker protein 1)
- DCTN1 (dynactin subunit 1)
- DISC1 (DISC1 scaffold protein)
- DYNC1H1 (dynein cytoplasmic 1 heavy chain 1)
- DYNC1I1 (dynein cytoplasmic 1 intermediate chain 1)
- NDE1 (nudE neurodevelopment protein 1)
- NDEL1 (nudE neurodevelopment protein 1 like 1)
- NUDC (nuclear distribution C, dynein complex regulator)
- NUDCD2 (NudC domain containing 2)
- PAFAH1B1 (platelet activating factor acetylhydrolase 1b regulatory subunit 1)
- PAFAH1B2 (platelet activating factor acetylhydrolase 1b catalytic subunit 2)
- PAFAH1B3 (platelet activating factor acetylhydrolase 1b catalytic subunit 3)
- PDE4A (phosphodiesterase 4A)
- PDE4B (phosphodiesterase 4B)
- TBL1X (transducin beta like 1 X-linked)
- TSNAX (translin associated factor X)
- TUBA1A (tubulin alpha 1a)
- VLDLR (very low density lipoprotein receptor)

Gene set: lis1
